Organism: Homo sapiens
Source: Harmonizome dataset GO Biological Process Annotations 2015
Set type: biological process

Genes (7):
- ABCA1 (ATP binding cassette subfamily A member 1)
- ABCA7 (ATP binding cassette subfamily A member 7)
- APOA1 (apolipoprotein A1)
- APOA2 (apolipoprotein A2)
- APOA5 (apolipoprotein A5)
- APOE (apolipoprotein E)
- APOM (apolipoprotein M)

Gene list: high-density lipoprotein particle assembly
The aggregation and arrangement of proteins and lipids to form a high-density lipoprotein particle. (Gene Ontology, GO_0034380)
Link: http://amigo.geneontology.org/amigo/term/GO:0034380
